Organism: Homo sapiens
Source: Harmonizome dataset GO Biological Process Annotations 2015
Set type: biological process

Genes (219):
A2M, AGT, AHSG, AKT1, AMBP, ANOS1, APLP2, APP, AQP1, ARRB1, ARRB2, AVP, BCL2L12, BIRC2, BIRC3, BIRC5, BIRC6, BIRC7, BIRC8, BST2, C3, C5, CARD16, CARD17P, CARD18,
CAST, CD109, CD27, CD44, CDKN2D, COL28A1, COL4A3, COL6A3, COL7A1, CPAMD8, CR1, CRB2, CRIM1, CRYAB, CSNK2A1, CST1, CST11, CST2, CST3, CST4, CST5, CST6, CST7, CST8, CST9,
CST9L, CSTA, CSTB, CSTL1, DDX3X, DHCR24, DNAJB6, DPEP1, ECM1, FABP1, FETUB, FNIP1, FURIN, GAS6, GPC3, GPI, GPX1, HERPUD1, HGF, HMSD, HRG, IFI16, IFI6, IGBP1, IL24,
IL6, INTS1, ITIH1, ITIH2, ITIH3, ITIH4, ITIH5, ITIH6, KLF4, KNG1, LAMTOR5, LCN1, LEF1, LXN, MAP2K5, MDM2, MICAL1, MMP9, MRTFA, MT3, NAIP, NGF, NLE1, NLRC4, NOL3,
OPRPN, PAK2, PAPLN, PARK7, PAX2, PCID2, PCSK1N, PEBP1, PI15, PI16, PI3, PICALM, PLAUR, POR, PRDX3, PRDX5, PROS1, PSMF1, PTTG1, R3HDML, RAF1, RAG1, RECK, RENBP, RFFL,
RNF34, RPS6KA1, RPS6KA3, SERPINA1, SERPINA10, SERPINA11, SERPINA12, SERPINA3, SERPINA4, SERPINA5, SERPINA6, SERPINA7, SERPINA9, SERPINB1, SERPINB10, SERPINB11, SERPINB12, SERPINB13, SERPINB2, SERPINB3, SERPINB4, SERPINB5, SERPINB6, SERPINB7, SERPINB8,
SERPINB9, SERPINC1, SERPIND1, SERPINE1, SERPINE2, SERPINE3, SERPINF1, SERPINF2, SERPING1, SERPINH1, SERPINI1, SERPINI2, SFN, SFRP2, SH3RF1, SIAH2, SLPI, SNCA, SORL1, SPINK1, SPINK13, SPINK14, SPINK2, SPINK4, SPINK5,
SPINK6, SPINK7, SPINK8, SPINK9, SPINT1, SPINT2, SPINT3, SPINT4, SPOCK1, SPOCK3, SPP2, SRC, SSPOP, TFAP2B, TFPI, TFPI2, THBS1, TIMP1, TIMP2, TIMP3, TIMP4, TNFAIP8, TNFSF14, TRIAP1, UCHL5,
UMODL1, USP14, USP47, VEGFA, VIL1, VTN, WFDC1, WFDC10A, WFDC10B, WFDC12, WFDC13, WFDC2, WFDC3, WFDC5, WFDC8, WFIKKN1, WFIKKN2, WNT9A, XIAP

Gene set: negative regulation of peptidase activity
Any process that stops or reduces the rate of peptidase activity, the hydrolysis of peptide bonds within proteins. (Gene Ontology, GO_0010466)
Link: http://amigo.geneontology.org/amigo/term/GO:0010466
